# GOBP_NEGATIVE_REGULATION_OF_G_PROTEIN_COUPLED_RECEPTOR_SIGNALING_PATHWAY

Organism: Mus musculus
Source: MSigDB 2026.2.Mm, GO biological process

negative regulation of G protein-coupled receptor signaling pathway

Members (93):
- Inpp5a (inositol polyphosphate-5-phosphatase A)
- Grk4 (G protein-coupled receptor kinase 4)
- Pld2 (phospholipase D2)
- Met (met proto-oncogene, receptor tyrosine kinase)
- Necab2 (N-terminal EF-hand calcium binding protein 2)
- Calca (calcitonin/calcitonin-related polypeptide, alpha)
- Serpine1 (serine (or cysteine) peptidase inhibitor, clade E, member 1)
- Rnf113a1 (ring finger protein 113A1)
- Rgs4 (regulator of G-protein signaling 4)
- Rgs12 (regulator of G-protein signaling 12)
- Adm (adrenomedullin)
- Mrap (melanocortin 2 receptor accessory protein)
- Arr3 (arrestin 3, retinal)
- Klk14 (kallikrein related-peptidase 14)
- Ghrl (ghrelin)
- Mrap2 (melanocortin 2 receptor accessory protein 2)
- Rho (rhodopsin)
- Ccl5 (C-C motif chemokine ligand 5)
- Slit2 (slit guidance ligand 2)
- Ubqln2 (ubiquilin 2)
- Robo1 (roundabout guidance receptor 1)
- Adrb2 (adrenergic receptor, beta 2)
- Stmn1 (stathmin 1)
- Grk1 (G protein-coupled receptor kinase 1)
- App (amyloid beta precursor protein)
- Grk3 (G protein-coupled receptor kinase 3)
- Mgrn1 (mahogunin, ring finger 1)
- Rgs18 (regulator of G-protein signaling 18)
- Apela (apelin receptor early endogenous ligand)
- Ywhab (tyrosine 3-monooxygenase/tryptophan 5-monooxygenase activation protein, beta polypeptide)
- Grk2 (G protein-coupled receptor kinase 2)
- Arrdc3 (arrestin domain containing 3)
- Slit3 (slit guidance ligand 3)
- Snca (synuclein, alpha)
- Rgs21 (regulator of G-protein signalling 21)
- Gpr182
- Rpgrip1l (Rpgrip1-like)
- Rgs8 (regulator of G-protein signaling 8)
- Rgs1 (regulator of G-protein signaling 1)
- Prkcb (protein kinase C, beta)
- Sstr4 (somatostatin receptor 4)
- Oprm1 (opioid receptor, mu 1)
- Grk6 (G protein-coupled receptor kinase 6)
- Pde3a (phosphodiesterase 3A, cGMP inhibited)
- Gpr158 (G protein-coupled receptor 158)
- Drd3 (dopamine receptor D3)
- Ptger3 (prostaglandin E receptor 3 (subtype EP3))
- Ghsr (growth hormone secretagogue receptor)
- Aplnr (apelin receptor)
- Sh2b3 (SH2B adaptor protein 3)
- Sag (S-antigen, retina and pineal gland (arrestin))
- Dnm2 (dynamin 2)
- Cry1 (cryptochrome circadian regulator 1)
- Rgs20 (regulator of G-protein signaling 20)
- Gm45837
- Atp2b4 (ATPase, Ca++ transporting, plasma membrane 4)
- Grm5 (glutamate receptor, metabotropic 5)
- Gipr (gastric inhibitory polypeptide receptor)
- Ada (adenosine deaminase)
- Rgs14 (regulator of G-protein signaling 14)
- Gnai2 (G protein subunit alpha i2)
- Palm (paralemmin)
- Pde4d (phosphodiesterase 4D, cAMP specific)
- Plek (pleckstrin)
- Camk2b (calcium/calmodulin-dependent protein kinase II, beta)
- Rgs17 (regulator of G-protein signaling 17)
- Rgs2 (regulator of G-protein signaling 2)
- Crtc3 (CREB regulated transcription coactivator 3)
- Drd2 (dopamine receptor D2)
- Prkca (protein kinase C, alpha)
- Rph3al (rabphilin 3A-like (without C2 domains))
- Rgs13 (regulator of G-protein signaling 13)
- Rgs19 (regulator of G-protein signaling 19)
- Rgs5 (regulator of G-protein signaling 5)
- Becn2 (beclin 2)
- Aplp1 (amyloid beta precursor like protein 1)
- Oprl1 (opioid receptor-like 1)
- Grk5 (G protein-coupled receptor kinase 5)
- Padi2 (peptidyl arginine deiminase, type II)
- Rgs7 (regulator of G protein signaling 7)
- Dnm1 (dynamin 1)
- Bicd1 (BICD cargo adaptor 1)
- Pde4b (phosphodiesterase 4B, cAMP specific)
- Arrb2 (arrestin, beta 2)
- Ly6g6e (lymphocyte antigen 6 family member G6E)
- Rgs16 (regulator of G-protein signaling 16)
- Gprasp1 (G protein-coupled receptor associated sorting protein 1)
- a (nonagouti)
- Rnf113a2 (ring finger protein 113A2)
- Apln (apelin)
- Agrp (agouti related neuropeptide)
- Ppp3ca (protein phosphatase 3, catalytic subunit, alpha isoform)
- Arrb1 (arrestin, beta 1)

Exact source: GO:0045744
